# mosaic variegated aneuploidy syndrome 3

Organism: Saccharomyces cerevisiae S288C
Source: Alliance of Genome Resources disease annotations
Evidence codes: IEA electronic annotation

A mosaic variegated aneuploidy syndrome that has material basis in homozygous mutation in the TRIP13 gene on chromosome 5p15 that results in no detectable TRIP13 protein.

Associated genes (1):
- PCH2 (Pch2p): implicated via orthology, IEA based on TRIP13 (Hsa)

Identifier: DOID:0080689
Synonyms: MVA3
Parent terms: is a autosomal recessive disease; is a mosaic variegated aneuploidy syndrome
